pulmonary eosinophilia
Rattus norvegicus, Rat Genome Database disease ontology annotations

A hypereosinophilic syndrome characterized by the accumulation of eosinophils in the lungs.

Identifier: DOID:9498
Synonyms: eosinophilic pneumonia; pulmonary eosinophilias; simple pulmonary eosinophilia; tropical eosinophilic pneumonia
Parent terms: is a lung disease; is a hypereosinophilic syndrome
Child terms with annotated genes: Carrington Syndrome (3)
Evidence codes: IDA direct assay; ISO sequence orthology

Genes annotated directly (20):
- Adam8 (ADAM metallopeptidase domain 8): ISO PMID:19625177
- C3 (complement C3): ISO PMID:23549917
- Ccl1 (C-C motif chemokine ligand 1): ISO PMID:12707363
- Ccl11 (C-C motif chemokine ligand 11): ISO PMID:12750406
- Ccl17 (C-C motif chemokine ligand 17): ISO PMID:11956056
- Ccr3 (C-C motif chemokine receptor 3): ISO PMID:20732990
- Cd44 (CD44 molecule): ISO PMID:12750406
- Epas1 (endothelial PAS domain protein 1): ISO PMID:24218148
- Ighe (immunoglobulin heavy constant epsilon): ISO PMID:29404099
- Il10 (interleukin 10): ISO PMID:20796249
- Il13 (interleukin 13): ISO PMID:12574374
- Il1rn (interleukin 1 receptor antagonist): ISO PMID:24706315
- Il5 (interleukin 5): ISO PMID:12765419; ISO PMID:17597386; ISO PMID:18519743; 1 more | treatment, ISO PMID:10471622
- Itgb2 (integrin subunit beta 2): ISO PMID:7743671
- Myd88 (MYD88, innate immune signal transduction adaptor): ISO from CTD PMID:29067999
- Nos2 (nitric oxide synthase 2): ISO PMID:18829681
- Nos3 (nitric oxide synthase 3): ISO PMID:16714207
- Ptgdr2 (prostaglandin D2 receptor 2): IDA PMID:15590767
- Scgb1a1 (secretoglobin family 1A member 1): ISO PMID:15467329
- Tbxa2r (thromboxane A2 receptor): treatment, ISO PMID:22802632

Further genes annotated to more specific terms (3):
Ccl2, Cxcl10, Cxcl9
